external side of apical plasma membrane
Canis lupus familiaris, Gene Ontology annotations

The leaflet the apical region of the plasma membrane that faces the extracellular side of the cell, including any protein embedded in, attached to, or peripherally associated with it.

Identifier: GO:0098591
Parent terms: is a external side of plasma membrane; part of apical plasma membrane
Aspect: cellular component
Evidence codes: IBA biological aspect of ancestor; IEA electronic annotation

Genes annotated directly (1):
- LCT (lactase): is active in, IBA | located in, IEA
